# Immune system genes in InnateDB (part 2 of 2)

Organism: Homo sapiens
Source: InnateDB

Genes, continued:
DAP, PRDM16, PRKCG, PPP1R1A, LRR1, EXOC8, NEGR1, FUT8, HLA-DRA, TRGC2, ITM2B, DEFB114, UBE3C, FOXQ1, IFNNP, IRF4, HCG18, PRKD1, ACVR1B, PCDHA12, SEMA3D, SH3GL1, MYBPH, IGHD2-8, NECAP1,
STEAP2, SNX3, TSLP, AJAP1, C8G, ELP1, TRAJ32, CPXM1, MYADML2, AMPH, IL12RB1, CSRNP1, TRIP6, IL20, IFNA13, CHAC1, LAT2, TRAV23DV6, EZR, HMHB1, DOC2A, VDR, BCAP31, TLE5, CIB3,
CD14, IGHV3OR15-7, IGHVIII-11-1, SLC71A2, CCL26, SLTM, HTRA2, EMILIN1, IGKV2-28, HRH2, EBI3, ZNF675, RHCE, FKBP2, DSC2, HCG4B, TRAV13-1, IGLV7-35, BLCAP, IRF6, CSE1L, IGHVII-62-1, PTGES3, RIPK3, IGFBP3,
NRP1, PTGER3, IGHV3-63, TGM2, IL17F, HLA-J, NOXA1, P2RY2, CAMK1D, IGLC7, ATOH1, CASQ1, RASA1, XKR6, MKNK1, DNM1L, CCK, MUC5B, SORBS3, COL11A2, DGKQ, TREML3P, NANS, PSEN1, KIR2DL3,
IGKV1D-32, FNBP1L, SOCS6, MTFP1, HDAC4, NKX2-3, DEFB115, DSP, SMAD9, TRAJ30, TRBV22OR9-2, NBN, DDIT3, MCL1, CORO1A, MUC16, RTN4, MDM4, CSF2, FKBP8, IGHD4-4, ARFGEF2, RPL11, CTSO, ACER2,
CFL1, NLRC5, GVINP1, CFLAR, SOX2, OBSCN, PCDHA13, LTBP3, C8A, BOK, TP53BP2, VEGFA, PLCG2, CTNNAL1, KIFC3, TRAJ43, SLC10A2, CLDN2, SCIN, DSCAML1, IFT54, FLVCR1, STK4, TAF9B, DOCK8,
CLDN5, FLOT2, RAB34, TAFA5, TRDC, NELL2, IGHA2, LTB, COL6A1, PSMD6, MBD4, FKBPL, PSME2P2, PLA2R1, HRH3, ULBP1, DEFA5, SYT1, COTL1P2, HRAS, PTGR2, NPNT, DEFB107A, KLHL9, NPC1,
NRCAM, LRP1, IRF2, IGHJ4, SNAPIN, IGHG1, KIFAP3, IGKV1D-43, IGHV5-78, IFNAR2, IGHD6-25, PATL1, CLCF1, SYTL1, PACSIN1, TRIO, IL22, THY1, PSMG1, FGFR1, RABEP1, UNC13D, IGLV3-21, IGLV6-57, TRBV24OR9-2,
NECTIN2, GYPA, TNFRSF10B, CLSTN2, DOCK3, EXO1, DEFB109A, LY6G6D, SERPINB2, LPL, TBX21, SH3PXD2B, ABCC5, HMGB1, NLGN2, ADAMTS8, TRBV29OR9-2, ADAD1, IGHD7-27, IFRD1, IP6K2, CDHR2, DOCK9, INCENP, IGHJ2,
IGHV1-45, HFE, POC1B, CDK4, LALBA, CDC42, FANCC, C1QTNF5, MECOM, RIMS4, TLR7, NOSTRIN, ITGB1BP1, SYMPK, TAP2, SIAH2, CTSL3P, NFAT5, IGKV3OR22-2, DCLRE1C, DPT, SGK3, ADORA2B, TSPEAR, PBX1,
RSPH10B, C2CD2, CUTA, UNC5B, DYRK2, ADH5, CRIPTO3, ADAM22, DEFB108A, TRAF1, CADM4, CYTH2, IGSF10, DEFA7P, DOCK7, TRAJ7, BMP5, TIMP4, KIF13B, BAX, NR4A1, BPIFB6, BFAR, HLA-DQB3, FASLG,
TRGJ2, IFT74, TRGV1, IGHV3OR16-8, POMP, HLA-DRB5, LRRK2, SEMA4D, EDN3, ZBP1, IGKV3D-20, CIDEC, DOCK1, GCLC, BCL9L, CRTAM, FCER2, DNAJB6, XRCC1, TNFRSF10D, DOK1, IGHV3-35, CD300LF, FAIM2, NPY5R,
TRAV12-1, TRAJ19, NECTIN4, FASTKD3, TIE1, TRBJ2-6, PLEKHG5, FASTKD4, CDH7, PDCD7, CCL8, CMC4, HLA-DMB, NUSAP1, PIK3CG, CTSZ, SLK, PRLR, DGKG, TNFRSF8, ESPL1, TREM2, TRAJ34, PLPP3, NOXO1,
LRP6, IGHV3-73, CD2BP2, PPP1R15A, RAB8A, HOTAIRM1, CSRNP2, PCDHA5, TRBV5-6, CPLX4, MICALL2, TRAJ54, AVPR1B, MALT1, GLYATL1, IGHD5-18, HLA-E, FOXH1, HLA-DRB1, CARD6, ICA1, CD300C, HERPUD1, ICOSLG, CD80,
HTT, IGKV2-26, PCDHB11, SNAI1, ITFG2, SOX8, IGSF6, CXCL9, TLR9, FKBP15, JMJD6, TAL1, TRBV11-1, ACTN3, GPC3, MUL1, BCL7C, NUDT7, RFX1, TRAF3, USP9Y, PCSK9, PCDHGB1, C5AR2, IGHVIII-38-1,
TRAV16, TRGV5P, IGFN1, IGLV1-62, PTPN22, SRPK1, IGKV1-16, TRGV7, CD27, CASP6, LRSAM1, PSMC3, CEACAMP4, C1QTNF1, NPHP1, LAMTOR5, SDF2, FOLR1, ZBTB16, HCRT, KAT5, IGKV1-37, BPI, DEFB105A, EDNRA,
APOA1, C1QTNF9, ADAMTSL4, RFX6, HCFC1, LAMC3, TIPARP, CD164L2, ROCK2, PRKAG3, CXCL3, PPFIBP1, TLR2, FCRLA, SOS1, XPA, SLFN13, ITSN1, DOCK10, DRD2, LAMP2, ADGRE1, ECT2, IGLV5-52, MYL1,
POC5, HCK, NODAL, SENP1, PGAP2, MAMDC2, LY6K, PTH, MYBPC1, SRA1, TWIST1, ATP6V1H, FAM234A, IGHVIII-26-1, CD96, VPREB3, REL, IGLVIV-53, TNFAIP2, IGDCC4, AMIGO2, IGLJ6, IGHJ1, EI24, CARD11,
PIWIL2, IGHJ5, TRAV29DV5, IL22RA2, MAPK8IP1, AMIGO3, L1CAM, TRADD, PGGT1B, PKP2, CEACAMP7, IL17RA, FCHO1, CPLX2, LRP2, CCL7, PMS2, SORL1, SFRP5, NFKBIA, ENTPD1, TRDJ3, GIPC1, TRAT1, PLK4,
NCR1, ANGPTL1, TCF7, CCR7, TRIM39, IKBKE, MNAT1, SHB, CRPP1, SFN, PCDHGA8, COL1A2, DDR1, MGMT, SYNJ1, FOXL2, FGF1, IGHJ3, TRBV30, PPIL3, METTL14, BYSL, PCDHA2, SERPINE2, LGALS4,
C1QTNF7, F2, NLK, NEK6, BEX2, BMP8A, IGLJ3, PIK3R2, XAF1, C3AR1, GNLY, KIT, UCN3, CXCR6, RAB3C, ITGAV, LMTK1, DEFA1, FLNA, TLN2, MX1, TSC2, STAB2, TRGV9, DDOST,
FAS, CCR4, STX2, PTX3, C6, TNFRSF12A, SMAD1, IL20RA, FZD5, CD276, IGHD1-7, CD99, TRAJ39, TRAJ14, UNC13C, UBE2N, HLA-DPA1, MAPDA, PTGER4P2, STAT5A, ANKRD54, SPAM1, IGKJ2, FOS, CFHR4,
IGLL1, TGFBRAP1, PAGE1, TRAJ35, MEF2D, IGKV2-36, LMBR1L, TRBJ2-2P, TIMM50, IGKV2-18, TRBJ2-2, TFAP4, CADM3, NME3, OSR1, FKBP1C, TRAJ58, IFNA7, CD99P1, HTATIP2, VTI1B, IFI27, TAX1BP1, CCR8, LGALS3BP,
SOD2, CFHR5, HCG4P7, DLG1, DPP4, CD1E, AIFM3, PSMG3, LY6G6E, IGKV2D-26, IGHV3-33-2, IL4, PXDN, PSMB9, PACSIN2, UNC13B, CD1D, SPARCL1, IGLV3-10, PTK2B, PIGR, ADGRB1, CRYGEP, DAPK1, ID2,
ITGB6, PLEKHA7, IGKV2-24, IGLV3-27, IGLV3-31, LTB4R2, SMAD6, DIDO1, PCDHGA3, IGLV3-4, MKI67, IGLVIV-65, PFKP, PRKRA, NFASC, NSF, EHD1, VLDLR, WNT4, IGLV10-54, IRGM, HMGB2, CD48, ADRA1A, MASP1,
CDSN, NEDD9, HABP2, GFUS, PROK2, IFNA17, ANTXR1, PTGER2, IAPP, SCARA5, C1QL2, FEZ2, PPIL2, DGCR8, COL4A3, TRBV20-1, DEFB104B, ARHGDIG, RUFY1, BTNL2, FYN, RNASE2, IFITM4P, BIVM, CLPTM1L,
HCG15, MPZL3, ADAM15, EDA2R, UNC5D, PTPRM, ADGRV1, CAVIN3, TCTA, LRIG1, CACNB3, E2F2, SERPINE1, CEACAMP9, SKOR2, PHLDA2, ACSF2, CCNE1, HCG23, HSPA9, TRGV4, ARHGEF18, PRSS16, WFIKKN2, SRR,
PLEKHG2, POC1A, MLH1, ACKR1, CETN2, CEACAMP5, IFNA21, FAT2, PPBPP1, BMPR1A, LILRB5, IGLV1-47, SGPP1, CEACAM7, ARRB1, PCDHB5, UBE2Z, PARVB, LIMS1, FOXA2, XKRYP3, NAIF1, BST1, SGMS1, PAFAH2,
TRBC2, IGKV1-13, NRBP2, HDAC9, STXBP5, DGCR2, CIITA, CCNB2, PPBP, NME6, TICAM1, BCL2, VPS33B, ZFP36, BBS7, CD160, PDGFRA, IGLV1-50, CDH3, IGKV3D-11, TNFRSF13C, TRAJ40, RELB, AP3B1, XIRP1,
STEAP3, CNTNAP5, FTO, AGGF1, ZNF443, ABHD16A, TAP1, THRB, IGKJ1, FOXO3, ITPR2, IGKV3D-34, IGKV2-14, CEBPA, CNTN2, WNT3A, SNAP23, CLDN20, MSR1, APOB, CNTN5, FREM2, EPB41L5, CCKBR, CLDN14,
PKP4, TRAJ42, C2CD4B, CARD14, PLA2G7, TNNC2, TRAJ20, PLD2, IL2RG, CD163, TEK, PCDHGC4, CMTM4, USP17L3, MMD, PRKCSH, IGHVIII-22-2, SPINK5, CHEK2, TYMP, AOC3, EREG, PF4V1, RBPJL, API5,
GLRX2, NIPBL, NF2, TAPBP, IRF8, PRKCZ, DAG1, DEFB108B, PIWIL4, RPL22, IRAK1, KIR3DX1, KLHL13, PIM3, TMEM8B, IGSF1, DEFB108E, DLEU1, ATP2C1, PLAUR, DEFB4A, PAK5, LPXN, ADA, GSK3B,
CD177, IGHD2-21, IGLV2-34, BSG, SPI1, MALL, FANCI, B4GALNT2, MICC, TRAV26-2, SKAP2, DNAJB13, ACOD1, XK, COL3A1, TMIGD2, IGHVII-15-1, ADRB1, PCDHGA4, SLC5A9, ACTN4, EBF4, LILRA6, IFI30, CDHR4,
CMA1, TOX, PURB, ABCG1, IGHV1OR16-1, TSC22D3, DOCK2, C4BPB, NTN1, CTNNBIP1, CDHR5, SOCS5, KYNU, TCTN3, TRBV6-5, PCDH11Y, TRO, SLC13A3, IFITM1, GPR183, CCR6, BCL3, DIABLO, NECTIN1, IGHV3-25,
PBX3, IGKV3-25, ARNT2, IKBKG, SEMA3F, CXCL6, GADD45A, TINAG, HLA-DQA2, IFIH1, IFITM2, IGHV4-39, TAFA2, IFI44, PRKCA, CDH26, SMAD3, PCDHB7, ILDR2, GCGR, SYT9, IGHV3-64, MC1R, CLCA2, SMPD1,
XCR1, OMD, XKRYP6, CD5L, BRCA2, MR1, FMO1, SLFNL1, AQP3, ERMAP, GZMK, FUT1, PPP1R13L, NLRC4, SLFN12L, IL12A, CHRD, ACIN1, FUT3, PSMB8, TRAV8-7, BCL10, PPP1R13B, ILDR1, EIF2AK3,
FNDC3B, PEA15, EXOC7, ADAM12, MICD, TRAJ23, LSAMP, IGHV3-33, COL6A2, APP, IFNGR2, PODXL, AVEN, ISLR, ICA1L, CALM3, MYOD1, CLEC4F, AQP4, CMKLR1, NRGN, PSEN2, HSPA5, C1QB, MERTK,
S100A8, IGHV3-71, GIMAP5, CD53, FGG, SP3, XRCC6, LRP8, PDGFB, BCLAF1, IGHVII-44-2, NRXN2, DEFA11P, ROBO2, CD84, DGKI, RNF144B, BANK1, PCDHAC2, TRAV22, HASPIN, SPIN2B, ZBTB32, MAPK9, FAF1,
IGHV3-23, CMTM8, IGKV2D-19, TRAJ22, AP2A1, TNFSF9, GCSAM, PCDHB1, MPEG1, TP53RK, TAF8, IGKV1D-16, PPIC, RAMP2, RPH3AL, KRT1, CRNN, PTPA, COL16A1, ADAMTS5, INPP5D, IGKV2D-40, ADARB2, CLDN15, SGPL1,
IGKV2-29, ESR2, SLC1A1, AP1S3, HAVCR2, PCDHGA1, B3GNT5, SERPIND1, CCDC85B, NEUROD1, TRAIP, ABCD2, TRGV11, DNM3, BARX1, SIPA1, CPLX1, IGKJ5, IFIT2, COQ7, CD46, RAB27A, L3MBTL1, IFITM8P, HLA-DPB1,
TRGVA, MAST2, SLAMF1, TRAV38-2DV8, CLEC10A, TLR3, MSH6, TRAF6, RIN3, IGFBP7, TRAJ49, TRAJ53, PRDX2, C2CD4A, FASTK, GLMN, ABCA7, GNE, IL7R, PCDH1, RNF130, IL37, CTNNB1, BAG5, PSMD1,
PKP1, CTSW, LDLR, BST2, SMAD5, CEACAMP2, PIM2, PRKAR1A, SLC1A3, PGGHG, MRAP2, PCDH12, CCR3, VHL, SPACA3, SCD5, KLF11, DRD4, CXCR2, IGHV1-12, COTL1P1, CUL3, CD55, MICB, F11R,
ADAM23, S100A7, JAK3, IGKV2D-28, APOA4, AFDN, AKAP11, GDF3, ABO, CFHR3, DEFT1P, GLYCAM1, GREM2, PIDD1, PRRC2CP1, SIGLEC7, ARHGDIA, PHB1, PTGER1, DDIAS, GP1BB, BCL2L10, STAT3, FERMT3, KALRN,
GATA6, IGHG3, COL18A1, SEMA3E, LTBP1, CXCL16, PPBPP2, MDC1, ULBP2, IL18R1, CDK19, SH3GL3, JAML, CILK1, AXIN1, IGHVIII-5-1, TNFRSF10A, PCDHB3, HCAR2, GCM2, HAS1, IGKV1-6, IGLVI-70, FOXD4L4, ZC3H12A,
ERBB3, CIDEA, TRAJ51, HLA-F, FCHSD1, NOTCH2, RPS3A, TNFAIP8, P2RX1, PRF1, RS1, CD180, VPS45, CXCL13, DSC1, CCAR1, ICAM5, STEAP4, TRAJ57, CDIP1, IL22RA1, SORT1, CNTNAP4, VPS33A, SRFBP1,
CYTIP, DEFB109D, ADAR, CHRNA4, VAV1, TRAV20, PLCD4, APH1A, SLFN5, TCIRG1, CEACAM6, LILRB1, NCK2, TIMD4, LTN1, GRK2, TLR6, IMPDH2, CSF3R, DFFA, SVEP1, GNA12, CDH4, FOXJ1, LSM14B,
EDAR, PCDHAC1, NUMBL, ARHGAP4, IGHD5-24, IGF1R, SPPL3, CLEC5A, SRC, MKNK2, TRDV1, CEACAMP3, DCAF1, IGKV1D-37, HINT1, THBS2, EYA2, RPS6KA5, HDC, PLA2G2A, PAX4, IGHV8-51-1, IKBKB, ITGB4, TNFRSF6B,
KIRREL2, BCL6B, PDCD1LG2, TUT4, CACNA1A, DAPK2, TNFAIP1, CFTR, CD302, IFRD2, CYP26C1, PRKAR2A, NCK1, IL31, IGLVI-38, GADD45G, KCNH8, SMO, GLI3, IGKV2OR22-3, UNC13A, PDGFRB, SATB1, CEACAMP11, MAP3K11,
GML, TRAF4, ANXA1, EFNB2, TAC1, CARD10, HCG25, PCDHA8, BLNK, TONSL, FNBP1, IRS2, LINC00598, DUOX1, IL15, RGS2, TRBV7-1, PRG3, PDCD10, BECN1, CFH, NPHS1, PAX3, MYADML, SMURF1,
CUBN, THBD, EBF1, TWIST2, CAVIN2, IGHV3-16, BMP1, PATZ1, ADH5P3, PROCR, LRIG2, MAP2K1, NOX5, IGKV1D-39, ZC3H8, APOA2, SP100, CTSG, VSIG1, IGKV2D-29, OSM, ITCH, GRAMD4, IGHV1-17, KIR2DL4,
KCNJ8, PSMB10, C1QL4, HSPG2, FZD4, ATG3, ACTN2, IL23A, RAB5A, TNFRSF10C, BIRC3, ERN2, PSMD9, IL21, BNIP3L, TRBV3-1, DLC1, IGHV3-20, LOXL2, MAP3K5, MAL2, LIN7C, ESS2, TIMP2, RND1,
ACVRL1, LIMS3, TRBV27, DDAH2, GDF1, IL17RE, DUSP3, TNFRSF13B, CD99L2, VEGFC, FLT3, SAA3P, ITGA2B, IGLC3, ATR, SOCS2P1, FCAR, DEFB108C, MARCHF3, ARHGEF6, PYDC1, CFHR2, IGKV3-11, PTGFR, ALDOC,
TLR8, JAG2, PTCD2, IGHV3OR16-13, IGHD4-23, C1QC, IGLVVI-22-1, LY6G5C, CD52, CCL24, MNDA, TRAJ55, MICG, CCBE1, CCR5, NCKAP1, NTRK1, IL13, IGSF9B, IL12B, RBCK1, BBS9, ZNF148, COL20A1, LRP12,
IGLV5-48, ZSWIM2, GAD1, BLID, AIMP1P1, CTSB, TLN1, PRDX3, CHRM1, CNOT9, VWF, BBS4, IGHV4-34, TRAV31, PDLIM5, DDX42, HLA-Z, EID2, SIRPA, RAB4A, RELA, FCRL5, APOH, VCL, HTR6,
HIVEP2, FANCF, CLDN9, PRRC2A, PSMB6, CALCOCO2, S1PR3, RADIL, PARVA, FOXP3, FCER1A, C8B, USP4, IGLV3-26, SLFN12, SLC9A3, XKRYP1, COL8A2, CADPS, HRH1, IGLVVI-25-1, TRBJ2-4, FASTKD1, USP17L1, RALA,
CHD7, WNT5B, CLDN10, CERK, BMPR2, JAKMIP1, IL36A, PIWIL3, CADM2, CDK5, KIR2DP1, SRPK2, RABEPK, IGHV2-5, DHCR24, FAT4, C2CD2L, PCDH8, IGHV3-13, EHD4, DST, STXBP3, IGKV2D-30, CDKN1C, RAB7A,
TRAV8-6, PRKACG, ANGPTL4, SIX1, GNL1, CLDN12, SHISA5, CDH5, TRAJ46, IGHV3-6, IGKV3D-31, TNIP3, BCL11B, IGKV3-31, SEMA3G, NFKBIB, TRIB2, CUL2, IGLC4, IGLV3-19, ABCA1, GBX2, IGLV3-12, PRKCE, TGFBR3,
SDC4, ARVCF, TNFRSF25, PRKCD, IL6, CNTN3, ANXA5, PCDHGA7, DEFB117, BUB1B, RSPH10B2, SUSD5, ABL1, LAMC2, ERBB4, AIFM2, NUP62, IGKV1-12, CEACAM21, SART3, CTSE, PSMD8, CLEC4A, FNDC3A, CD2AP,
IFT46, GBP2, TRAF3IP2, LAMB4, SH3GLB1, AMELX, IGHV1-67, CYTL1, EGFL6, KMT2A, TREML1, RRM2B, GHR, ITGAM, TOPORS, PDIA2, XCL1, AMTN, EXOC3L1, HTATSF1, SLURP1, SLC5A8, OPA1, IGHV1OR15-2, TAOK2,
UBR1, SEMA4F, IGKV3-34, TRAV11, TNFSF12-TNFSF13, ITGA7, MARK2, TRAV3, CES1, DRAM1, IGKV1-22, IFI27L2, PTGES3P1, THAP1, PSMA6, GFRAL, FKBP1AP2, PCDHGC3, NACC1, SAA2, IGLV3-29, PCDHGB7, TCL1A, CDH22, PRRC2C,
CTSLP4, GLYATL1P4, TMEM102, CRP, PLAU, MTSS1, CD163L1, GAB4, ING3, CYSLTR1, TRAJ10, PDCD1, SECTM1, TRAV18, TRAJ44, CLDN17, MMP3, NRTN, DHODH, ANXA9, ID1, SERPINI2, LITAF, IGKV2D-14, MADCAM1,
NOS2, GP9, ADA2, GSTP1, VPS4A, TRAJ8, LRIG3, PRAME, SLC14A1, IGLVIV-66-1, TRBV24-1, IGLVI-56, PSMD12, SKI, JCHAIN, PRKCB, NPPA, NLGN4Y, PPP2R1A, BMP10, REG3G, LRRN2, APOL2, CCNB1IP1, TRBV22-1,
IGF2BP1, TRAV4, TRAV5, TPX2, COL6A5, FCMR, PSME4, CEACAM22P, XKRYP4, IL1A, KLRK1, PCDH9, ROBO1, TCAM1P, AKAP17A, STAT1, PCDHA7, TBK1, NFKB1, IGLV4-69, TRGJP2, SH3RF1, AVP, AIRN, IGLVI-63,
FKBP1AP3, PKNOX1, S1PR1, AIRE, IGHEP2, CD5, SNX2, CREB1, IFNA22P, NTM, MAGEH1, CFDP1, JAKMIP3, CD74, DDX20, DUSP6, INPPL1, PRKD3, PMS2CL, STAT2, EDN1, IGHV3-57, TLX3, LILRA4, PSMD3,
IGHV3-22, DEFB124, PDE5A, COL5A3, PIM1, CD164, ATM, ABCB9, TGFB3, IGF2R, FCGR2B, OR1D2, NOX1, IGHV1-68, SOD1, SIT1, CCN2, SNX1, IGHV4-28, FCRL3, RAB27B, CDH6, SEPTIN3, IGHV3-19, IGLV3-13,
IGKV2-30, TTC8, IL17A, ALDH2, DEFB121, MST1R, TPT1, XPC, THPO, GNAO1, TGFBR1, BCL2L1, DEFB112, IGKV1D-8, YARS1, CD79A, WNK3, RYR2, ARHGAP5, PPM1F, RAC1, FGD2, OPHN1, IZUMO1, WNT1,
PRDX1, PSMA7, AIFM1, PODXL2, CDH1, RPS3, POLR3D, IGHV2OR16-5, NGEF, ITGAX, MSTN, TCF3, LLGL1, TICAM2, MMRN1, IGLJ2, ARHGAP45, C1QA, LSM14A, FOXN1, SLC1A6, IFNL3, MAVS, RAET1G, ITGB5,
SYTL4, KAT8, IL17B, RACGAP1, IL33, IGLV2-28, MYO18A, SPARC, AKR1C3, LIN7A, EDIL3, FGB, IGHV7-81, SEMA3C, PLA2G4A, FRK, PKD1, CIAPIN1P, HAPLN3, HSBP1L1, PAG1, PRKD2, BCAP29, IL20RB, DDIT4,
CASP8, TARM1, SMAD2, GZMA, GLYATL1P1, CPXM2, NKX2-1, SDK1, CD58, RBM15, ZC3HC1, MOG, CKAP2, HM13, RORA, SNPH, LPCAT2, CXCL17, NLRC3, IGLL3P, IL33R, INHBA, ARHGEF2, FAF2, BDKRB1,
SDK2, FBLIM1, IFNW1, DNAJC3, CHST4, MYBPC3, MAEL, CHL1, VSIG8, NFATC3, FANCE, IGKV3-15, MICU1, PEX11A, CKLF, NRXN1, KLF10, C1QBP, IKBIP, C1QTNF3, OLFM4, CDH9, ITGA9, PTPRN, STK38,
DEDD, WT1, QTGAL, PBX2P1, CHUK, MAGI1, PCDH18, BIRC5, COL6A3, POLR3C, SYVN1, NLRP12, TNFRSF17, USP20, C4BPA, HDAC3, PRKACA, COMMD7, MITF, CLSTN1, MARK4, IL17RB, TNNI2, IGHD2-15, MAP3K12,
PRKCI, CD33, CD38, RNF31, WFS1, GCLM, IGSF3, CEACAMP1, MRPL41, IGHV3-76, IL27, IGLV4-3, FEZF2, CDH18, MRPS30, IGHV1OR15-9, SMURF2, TRBV23-1, CD244, TRPM7, WNT10B, CTSLP1, SDCBP, RASGRF2, DAPK3,
AP2S1, OVOL2, BHLHE23, CBY1, THAP12, BARHL1, GDF5, CXADR, ANGPT4, PKD1L1, FANCA, UBE2B, ALDH6A1, MAST1, IFNA5, FUT4, AKR1C2, C1R, HLA-U, PLCE1, IGLV3-22, FASTKD5, KIR2DS4, ADRB2, RASGRF1,
RNF41, EBF2, ROCK1, CD82, KIR3DL1, RIGI, MLLT1, GNA13, MAPK7, TMEM229A, TRAJ45, IGHD1-26, JUNB, TRGJP, TRAP1, MASP2, BCL2A1, IGKV2D-38, RAD9A, SNRK, EDA, ERCC2, AIMP1, IGHVIII-67-3, IFT57,
CSF3, PTPRK, MKKS, NRG3, TRAJ25, CASK, TRAJ41, ART4, LAMB3, NLRP2, SCARB1, TIMM8A, IGHVII-33-1, ALB, PTPRE, SLC20A1, KIR3DL2, CEACAMP6, HOXA3, IFIT1B, RPS6KA4, PKM, CAMK2G, DDX41, HTR2B,
HEPACAM, PICK1, CCP110, RAMP3, TRDJ4, MYO1E, IGHV3-49, ADAMTS13, NFIL3, ISG20L2, EFNB1, PAFAH1B2, CD22, IGKV3-20, TRAV40, KIR3DL3, CEACAM3, TRBV7-6, XKRY, PRKDC, HINT2, TRBV5-1, BIN1, CADM1, IGLV2-14,
BMP8B, IGHD, LENG8, BMPR1B, YBX3, GYPB, MCAM, GRIN2A, HSPE1, BAG3, FCGR3A, PSMC1, IGSF8, NFATC2, IGHD6-19, CGREF1, BAG6, PPIE, CDKN1B, SLFN11, AP1B1, CEACAM5, BNIP1, IFNA1, COL21A1,
AZGP1, PPP2CB, IGHVII-26-2, IL6ST, PTK2, NFKBID, IGKV2OR22-4, MAP3K20, ITGB3BP, PINK1, IGHG2, MST1L, PRAM1, TRBV28, GALNT16, ITGA3, NOC3L, B4GALT1, SDC3, CXCR4, IHH, SOX7, GPR17, USP9X, TRAJ5,
BCL2L14, ADCY10, GLO1, NT5E, TRAFD1, TRBV8-1, COL27A1, CCND1, AREG, CFP, PCSK1, ENPP1, PROKR1, SCRN1, TRGV3, SKAP1, IGHV3-62, TRAJ48, TFDP2, STING1, TIPE1, ESAM, YKT6, HSPA1B, ZFYVE16,
OMG, NOG, TRBV19, TRAJ47, SGK2, ITGA8, SERPINA7, ZNF3, CRYAB, MIR548H2, RXRA, XRCC4, CLDN6, TRAV14DV4, TRDV3, TKTL1, CLDN16, NUAK2, BMF, NKD2, LILRP1, CCR9, COMT, NEO1, STAB1,
HPX, KAT2A, CD8B, CCM2, ORM2, CASP2, PCDH15, IGHV4-61, TRAJ26, TGFB2, FSCN2, CD207, PCDHGA5, IFITM3, KMT2E, GLI2, IL18, LNP1, SSX2IP, CD1B, EPHA2, EPN2, LAMA2, WNT5A, NKAP,
DBNL, PCDHA6, RAB26, LATS2, UTP11, IGKV2-4, C2, SOCS2, TRAV8-5, STXBP2, IGHV1-18, PVRIG, FRZB, DGCR6, P2RX7, SIAH1, IGKV4-1, FGF10, NFATC4, CGB3, IGHVII-60-1, MYD88, FOXD4L1, CCL25, RHD,
VSIG4, POU3F3, NOD2, CD8A, FCGR1BP, MPZL2, IL36RN, IFNA6, IGHV3-75, SNCB, P2RX4, FANCG, TUBB4B, MIB1, ORM1, COL2A1, TIAM2, BTLA, APIP, TRAJ2, IL12RB2, MST1, ADIG, IGHD5-5, CLLU1-AS1,
IFT81, DEFB104A, BMP4, VEGFD, LTK, GHRL, AIF1, ITGB2, HLA-DMA, DSCAM, APAF1, LAG3, G6PD, PSMA1, HLA-P, KRAS, IGKV2D-23, LRP3, GRN, CMTM2, CCN4, IL1R2, NTF3, EPHA3, DMP1,
CD83, TRAV6, NR2F2, TRAV27, MAP4K1, DEFB129, SERPINA3, SIRT1, IGLV1-40, CLTCL1, PSMD7P1, SOCS2P2, CLTA, SMPD2, CETP, CLCN5, IGLVIV-59, ATP2A1, IGLV3-9, ITGA11, DRD1, LRP5L, OXT, EDNRB, FCAMR,
OXSR1, PCDHA4, IGHVIII-47-1, LY6H, IGKV2-19, GIPR, ANGPT2, RNF216, DEFB4B, RIN2, CLDN8, CYTH3, FKBP14, PTPN6, ACAN, IGHV3-15, IGHD6-13, RB1, LILRB4, SOS2, SYTL2, TRIM35, COL4A1, MYEOV, PPT1,
RHOT1, IGHV1-69, HHEX, DEFB135, CBFA2T3, HLA-DQB1, KIAA1549L, LYAR, LYST, SWAP70, CTSL, PPID, LRP1B, RARG, TLX1, BLK, DEFB103B, DEFB106A, NR1H4, SELPLG, DNM1, SIGLEC11, PML, LEFTY2, ALDH1A2,
ZEB1, ARHGAP17, RFX2, PTEN, ENTPD2, FGD1, TRIAP1, WSCD2, CCAR2, LOC541473, CITED2, MRTFA, PDE3A, COL4A6, CARD18, HDAC6, GLYATL1P2, LRIT2, ASB1, PGM5, TRAV28, CLDN3, IGHV7-40, STAT4, PLAGL2,
IGSF22, BEX3, TAF9, SOX4, COL15A1, PSMG4, RPS6KB1, CRADD, IGKV3D-15, DOCK5, TPM1, COL5A1, PTGDS, IGLV4-60, NELL1, FPR1, TRGJ1, IRAG2, TRDD2, CD300E, TRDJ2, PACS2, WNK1, NCF1B, COL8A1,
STX3, TRDJ1, PLA2G10, F2R, IL7, CMTM1, UBP1, SLC4A1, CDH11, NINJ2, HCG19P, PSMA2, BTG1, PUF60, SEPTIN5, DUSP22, CLEC4M, YWHAE, LRP10, TM2D1, IGHVIII-44, S100A14, CSRNP3, DNAJC5, CLSTN3,
TRIB1, CLINT1, CDH24, RIPK1, CNTROB, FSTL1, TAFA3, OSMR, SMAGP, FCN3, TMBIM6, CASP12, PCDHGA6, WAS, ITGAL, PRKAR2B, PCDH20, ARRB2, AGK, PSMB2, LEFTY1, ITGAE, NHEJ1, IGKV5-2, IGKV3D-25,
DPF2, GZMB, HLA-A, USP17L9P, CPLX3, LRRC17, HCG24, GADD45B, ZNF738, SIGIRR, SIGLEC10, ONECUT1, NLGN3, IGHV4-59, RDH10, TRAV8-4, DEFB127, TLR12P, BRAF, JUN, HCP5, LST1, IER3, TIAL1, NEK11,
TRBV25-1, FSCN1, POPDC1, BAK1, ZC3H15, DYNLT1, EXTL1, TRBJ2-1, ITSN2, IFIT1P1, FIS1, FMOD, TOLLIP, CD1C, HAPLN2, CMTM6, UBE2D3, BIRC2, TRBV10-2, IGSF5, AMBP, CYP27B1, S100A9, PSMD10P1, VCAM1
